# X-linked chondrodysplasia punctata 2

Organism: Rattus norvegicus
Source: Alliance of Genome Resources disease annotations
Evidence codes: IEA electronic annotation

A chondrodysplasia puncata that has material basis in mutation in the gene encoding delta(8)-delta(7) sterol isomerase emopamil-binding protein on chromosome Xp11.

Associated genes (1):
- Ebp (EBP, cholestenol delta-isomerase): implicated via orthology, IEA based on EBP (Hsa)

Further genes annotated to more specific terms (1):
- Hdac6 (histone deacetylase 6)

Identifier: DOID:0080352
Synonyms: CDPX2; CDPXD; Conradi-Hunermann-Happle Syndrome; Conradi Hunermann Syndrome; Conradi Hünermann Happle syndrome; Conradi Hünermann Syndrome
Parent terms: is a X-linked dominant disease; is a chondrodysplasia punctata
Child terms with annotated genes: chondrodysplasia with platyspondyly, distinctive brachydactyly, hydrocephaly, and microphthalmia (1)
